# succinate-CoA ligase activity

Organism: Xenopus tropicalis
Source: Gene Ontology annotations
Aspect: molecular function
Evidence codes: IEA electronic annotation

Catalysis of the reaction: succinate + CoA + nucleotide triphosphate = nucleotide diphosphate + phosphate + succinyl-CoA.

Genes annotated directly (1):
- suclg1 (succinate-CoA ligase, alpha subunit): enables, IEA

Further genes annotated to more specific terms (2):
sucla2 suclg2

Identifier: GO:0004774
Parent terms: is a CoA-ligase activity
Child terms with annotated genes: succinate-CoA ligase (ADP-forming) activity (2); succinate-CoA ligase (GDP-forming) activity (2)
